# Rhabdoid Tumor

Organism: Homo sapiens
Source: Harmonizome dataset DisGeNET Gene-Disease Associations
Set type: disease
Association: gene-disease associations curated from genetic association studies
Measurement: genetic association by data aggregation from genome-wide association and other genetic association studies

Rhabdoid tumor (RT) is an aggressive pediatric soft tissue sarcoma that arises in the kidney, the liver, the peripheral nerves and all miscellaneous soft-parts throughout the body. RT involving the central nervous system (CNS) is called atypical teratoid rhabdoid tumor (ATRT; see this term). (Orphanet Rare Disease Ontology, Orphanet_69077)

Genes (140):
ACTB, AIFM1, AKT1, ALK, ANGPT1, BANF1, BCL2, BCOR, BCR, BIN1, BIRC2, BIRC3, BRAF, BRD2, BRD4, BRD9, CCND1, CD44, CD6, CD99, CDK4, CDK9, CDKN1A, CDKN1B, CDKN1C,
CDKN2A, CDKN2B, CIB1, CIC, CLDN4, CLDN6, CNN1, CNTNAP2, COPB2, CROCC, CRTC1, CRX, CRYBB2, CTNNB1, CXCR4, DCDC2, DECR1, DLL4, DMBX1, DNER, DUX4, E2F1, EGF, EGFR, EPHA3,
ERBB2, ERBB3, EWSR1, EZH2, FOXO3, FRAS1, FXYD5, FZD1, FZD5, GAB2, GJA1, GPC3, GRB2, HDAC8, HPR, IGF1, IGF2, KCNMA1, KCNQ1, KIT, KRAS, KRT8, LIN28A, LRIG2, LRP5,
LRRC4, MCAM, MDM2, MDM4, MELK, MET, MIB1, MKI67, MYC, MYF5, NFATC2, NPM1, NRAS, NSF, NUTM1, PDGFRA, PDGFRB, PGBD5, PHF5A, PIK3CA, PIK3CB, PIK3CD, PIK3CG, PLK1, PLK4,
PMAIP1, PREX1, PRKCA, PRKCB, PROM1, PRRT2, PSPN, PTGS2, PTK7, PTPN11, RAB36, RAC1, RASSF1, RHD, RPL10, RPL5, RSPH14, SERPINE1, SLC12A9, SMARCA1, SMARCA2, SMARCA4, SMARCB1, SMUG1, SOAT1,
SPP1, SPRY2, STIM1, SYP, TAFAZZIN, TAGLN, TGFA, TLE1, TNFSF10, TP53, USP5, VCL, VIM, XIAP, YAP1

Link: https://www.disgenet.org/browser/0/1/0/C0854917
